Organism: Homo sapiens
Source: miEAA, miRTarBase mature

microRNAs (73):
- hsa-let-7b-5p
- hsa-miR-1229-3p
- hsa-miR-1247-3p
- hsa-miR-1285-5p
- hsa-miR-1470
- hsa-miR-155-5p
- hsa-miR-1827
- hsa-miR-1910-3p
- hsa-miR-197-3p
- hsa-miR-203a-3p
- hsa-miR-24-3p
- hsa-miR-3156-5p
- hsa-miR-3162-3p
- hsa-miR-3180-5p
- hsa-miR-340-3p
- hsa-miR-3612
- hsa-miR-3613-3p
- hsa-miR-3622b-5p
- hsa-miR-3655
- hsa-miR-3689d
- hsa-miR-4284
- hsa-miR-4327
- hsa-miR-4435
- hsa-miR-4466
- hsa-miR-4469
- hsa-miR-4474-3p
- hsa-miR-4537
- hsa-miR-455-3p
- hsa-miR-4667-3p
- hsa-miR-4695-3p
- hsa-miR-4746-3p
- hsa-miR-5193
- hsa-miR-5197-5p
- hsa-miR-520a-5p
- hsa-miR-525-5p
- hsa-miR-548ae-3p
- hsa-miR-548ah-3p
- hsa-miR-548aj-3p
- hsa-miR-548am-3p
- hsa-miR-548aq-3p
- hsa-miR-548c-3p
- hsa-miR-548j-3p
- hsa-miR-548u
- hsa-miR-548x-3p
- hsa-miR-5692a
- hsa-miR-6124
- hsa-miR-6134
- hsa-miR-6499-3p
- hsa-miR-650
- hsa-miR-651-3p
- hsa-miR-6511a-3p
- hsa-miR-6511a-5p
- hsa-miR-6511b-3p
- hsa-miR-6516-5p
- hsa-miR-660-3p
- hsa-miR-663b
- hsa-miR-6749-3p
- hsa-miR-675-5p
- hsa-miR-6784-3p
- hsa-miR-6818-3p
- hsa-miR-6827-3p
- hsa-miR-6851-5p
- hsa-miR-6862-3p
- hsa-miR-6880-5p
- hsa-miR-7108-5p
- hsa-miR-7161-3p
- hsa-miR-7161-5p
- hsa-miR-764
- hsa-miR-7844-5p
- hsa-miR-7847-3p
- hsa-miR-8087
- hsa-miR-95-5p
- hsa-miR-96-5p

microRNA set: CNNM3
